Relations of Homo sapiens CEBPZOS in curated interaction databases, through Pathway Commons

CEBPZOS interacts with H1-4 (IntAct/BioGRID) [PMID 30021884].